STING-associated vasculopathy with onset in infancy
Xenopus tropicalis, Alliance of Genome Resources disease annotations

An autoimmune disease of the cardiovascular system characterized by onset in infancy of autoinflammatory vasculopathy causing severe skin lesions, particularly affecting the face, ears, nose, and digits, and resulting in ulceration, eschar formation, necrosis, and, in some cases, amputation that has material basis in heterozygous gain of function mutation in the TMEM173 gene on chromosome 5q31.

Identifier: DOID:0111457
Synonyms: SAVI; STING-associated vasculopathy, infantile-onset
Parent terms: is a autosomal dominant disease; is a autoimmune disease of cardiovascular system; is a vascular disease; is a Hereditary Autoinflammatory Diseases
Evidence codes: IEA electronic annotation

Associated genes (1):
- sting1 (stimulator of interferon response cGAMP interactor 1): implicated via orthology, IEA based on STING1 (Hsa), Sting1 (Mmu)
